microRNA set: RICTOR
Species: Homo sapiens
Database: miEAA, NPInter precursor

microRNAs (1):
- hsa-mir-196a-2
